# ubiquitin-like protein transferase activity

Organism: Candida parapsilosis CDC317
Source: Gene Ontology annotations
Aspect: molecular function
Evidence codes: IEA electronic annotation

Catalysis of the transfer of a ubiquitin-like from one protein to another via the reaction X-ULP + Y = Y-ULP + X, where both X-ULP and Y-ULP are covalent linkages. ULP represents a ubiquitin-like protein.

Genes annotated directly (2):
- CPAR2_102460 (uncharacterized protein): enables, IEA
- CPAR2_109910 (uncharacterized protein): enables, IEA

Further genes annotated to more specific terms (29):
- BRE1 (E3 ubiquitin-protein ligase)
- CPAR2_101090 (uncharacterized protein)
- CPAR2_105230 (ubiquitin-protein ligase)
- CPAR2_201690 (E2 ubiquitin-conjugating protein)
- CPAR2_203020 (E3 ubiquitin-protein ligase)
- CPAR2_205220 (uncharacterized protein)
- CPAR2_205740 (E2 SUMO-conjugating protein)
- CPAR2_213440 (DNA helicase)
- CPAR2_303960 (E2 ubiquitin-conjugating protein)
- CPAR2_400830 (putative ubiquitin-protein ligase)
- CPAR2_402560 (ubiquitin-ubiquitin ligase)
- CPAR2_403150 (uncharacterized protein)
- CPAR2_405580 (ubiquitin-ubiquitin ligase)
- CPAR2_504000 (SUMO-targeted ubiquitin ligase complex subunit)
- CPAR2_603430 (ubiquitin-protein ligase)
- CPAR2_700600 (E3 ubiquitin-protein ligase)
- CPAR2_701190 (phosphatidylinositol-3-phosphate-binding ubiquitin-protein ligase)
- CPAR2_803260 (putative ubiquitin-protein ligase)
- CPAR2_806780 (uncharacterized protein)
- CPAR2_807170 (glucose-induced degradation complex subunit)
- CPAR2_807440 (RBR-type E3 ubiquitin transferase)
- CPAR2_807940 (E3 ubiquitin-protein ligase)
- HRT1 (SCF ubiquitin ligase complex subunit)
- NOT4 (CCR4-NOT core ubiquitin-protein ligase subunit)
- RAD18 (E3 ubiquitin-protein ligase)
- RAD6 (E2 ubiquitin-conjugating protein)
- TRY3 (Try3p)
- UBC4 (E2 ubiquitin-conjugating protein)
- UBR1 (E3 ubiquitin-protein ligase)

Identifier: GO:0019787
Synonyms: small conjugating protein transferase activity
Parent terms: is a aminoacyltransferase activity; is a catalytic activity, acting on a protein
Child terms with annotated genes: ubiquitin-protein transferase activity (27); SUMO transferase activity (2); ubiquitin-like protein conjugating enzyme activity (5); ubiquitin-like protein ligase activity (16)
